Organism: Caenorhabditis elegans
Source: WormCat

Genes (101):
srx-128, srx-51, srx-67, srx-54, srx-133, srx-23, srx-9, srx-13, srx-134, srx-122, srx-119, srx-76, srx-131, srx-96, srx-111, srx-135, srx-58, srx-98, srx-88, srx-118, srx-4, srx-92, srx-43, srx-60, srx-16,
srx-19, srx-10, srx-2, srx-115, srx-114, srx-31, srx-20, srx-8, srx-26, srx-7, srx-36, srx-18, srx-86, srx-5, srx-6, srx-87, srx-108, srx-80, srx-113, srx-56, srx-45, srx-59, srx-125, srx-104, srx-21,
srx-28, srx-3, srx-82, srx-17, srx-62, srx-65, srx-63, srx-117, srx-47, srx-77, srx-120, srx-44, srx-46, srx-74, srx-110, srx-137, srx-29, srx-39, srx-121, srx-112, srx-48, srx-34, srx-32, srx-101, srx-41,
srx-42, srx-22, srx-105, srx-95, srx-130, srx-66, srx-116, srx-102, srx-33, srx-24, srx-84, srx-97, srx-78, srx-90, srx-1, srx-38, srx-14, srx-73, srx-12, srx-50, srx-136, srx-68, srx-85, srx-129, srx-93,
srx-64

Category: Transmembrane protein: seven transmembrane receptor: srx
